cellular response to sodium phosphate (GO:1904384)
Mus musculus, miEAA, GO Annotations indirect mature

microRNAs (3):
- mmu-miR-155-5p
- mmu-miR-223-3p
- mmu-miR-5101
